Gene set: NP2
Species: Homo sapiens
Database: Harmonizome dataset DepMap CRISPR Gene Dependency
Link: https://depmap.org/portal/cell_line/ACH-001608
Set type: cell line
Association: gene-cell line associations by sensitivity of cell line to gene knockdown
Measurement: relative cell proliferation

Genes (271):
TLR5, OTULINL, BNIPL, ITGB3, TMED8, OIT3, RAB25, C19orf12, MINDY1, PGF, TMEM79, OTULIN, ANXA9, ECM1, VASH1, B3GALNT2, TIPE2, ZFYVE1, RFX5, SLAMF7, SELENBP1, TRIO, SLC8A3, CHRM4, CELF3,
GABPB2, STRADA, LMNB2, HMGN3, CIART, EMID1, EFNA4, ENTREP3, ERG28, CCDC157, DNAH5, NOXRED1, LYSMD1, TTLL5, SEMA4A, RXFP4, HEATR4, YY1AP1, INPP5K, ACOT4, GTF2H5, TMEM51, PLA2G12B, MAP3K4, TENT4A,
DAND5, SLC25A44, ARHGAP1, TTC9, RGS18, BMP4, NFE2L1, GTPBP2, MYBPC3, CIPC, MOGS, TRAM2, BICD2, FOXRED2, MELTF, FNDC3B, DIO2, AUP1, INCA1, GALNT16, F2, PVRIG, IMPDH1, HORMAD1, GANAB,
PROX2, TULP4, SFI1, KCNE1, FBXL18, ZNF687, MADD, PPP2R5E, ANKRD33B, SYNPO2L, TCHHL1, SUB1, POLH, POU5F1, DNASE2, MYOZ1, PLA2G1B, RGN, TRIM4, RORC, SEMA4C, PRELP, PLEKHF1, ANGEL1, FGFR1,
MTMR11, DAZAP1, DNAL1, CLPSL1, SSR2, EXT2, TRIM54, DNAJB12, CFAP126, SP9, FSIP2, TM2D2, OAZ2, EXT1, YPEL3, ETV7, UGGT1, ST6GALNAC2, PRUNE1, SCFD2, IKZF4, MTF1, SLC45A3, ZBTB5, CNTN2,
GBA1, ANXA7, CHTOP, MAP2K2, SLC2A11, B3GAT3, GPATCH8, RASAL2, CGN, HIP1R, RASL10B, C2CD4D, WNT10A, PHF21A, MAPK8IP1, PTH, PCDHB8, KREMEN2, CAMKMT, SYCE2, SEPTIN8, WASHC2C, PACSIN3, DSCC1, SYT11,
LRRC25, RAMP2, TNNT2, SEC62, ZSCAN10, ZFYVE26, C1QB, RNF224, AQP10, POLQ, NGB, ECHDC1, CACNA1A, NPHS2, CERS2, ZNF142, SV2A, C1orf54, STPG3, AFM, SRRD, SRD5A3, ZNF500, NUP42, CDK2AP1,
DENND5A, NRXN3, PRKAR2A, C19orf25, SLC40A1, CASTOR2, MAP2K3, CR1L, FSIP1, ZCCHC4, ACBD4, ZFYVE9, CTSK, PCDHB4, C1orf115, ZNF511, YME1L1, SCNM1, NAXE, CCND3, PSEN1, CDC42SE1, DNAJB13, ZFP69, PICK1,
CFAP206, EXTL3, SLC35B2, LAX1, THEM5, SCAMP3, SNX27, LRRC26, ARL6IP1, AKR7A2, SHMT1, ARNT, DLG5, TTLL10, MAP3K6, ARMC5, RHBDF2, AZIN2, CXCL14, PLEKHM1, TMEM116, MAP4, CHTF18, RNF26, ITGAE,
TMEM39B, OTOP2, PPP2R3A, SLAMF9, MCU, ASCL5, IL32, WFIKKN2, DHX40, LRRC8A, KLF17, PPIH, CLDN6, C11orf16, IGFN1, IL36A, CNOT11, LUC7L2, CTRL, CLDN7, HJV, AOC3, BDH2, GPC2, PIEZO1,
CCDC97, HPD, TMOD4, FYTTD1, RNF19B, PCNX1, SIT1, PDK2, HAPLN2, FANCM, CENPP, DEDD, LPA, TRPV4, ANKRD13A, MICB, TMEM219, PIP4K2B, RUNX2, MAP1A, FAM163A
